GO0045736 negative regulation of cyclin dependent protein kinase activity
Mus musculus, miEAA, miRWalk GO mature

microRNAs (17):
mmu-miR-295-3p, mmu-miR-181b-5p, mmu-miR-291a-3p, mmu-miR-136-5p, mmu-miR-106b-5p, mmu-miR-31-5p, mmu-miR-291b-3p, mmu-miR-26a-5p, mmu-miR-297a-5p, mmu-miR-93-5p, mmu-miR-30e-5p, mmu-miR-503-5p, mmu-miR-223-3p, mmu-miR-294-3p, mmu-miR-302d-3p, mmu-miR-425-5p, mmu-miR-15a-5p
